Gorilla beringei: curated Gene Ontology annotations
Source: UniProt-GOA
Evidence codes: ISS sequence or structural similarity

removal of superoxide radicals (biological process, GO:0019430)
- MB (Myoglobin): involved in, ISS

cytochrome-c oxidase activity (molecular function, GO:0004129)
- MT-CO2 (Cytochrome c oxidase subunit 2): enables, ISS; contributes to, ISS

nitrite reductase activity (molecular function, GO:0098809)
- MB: enables, ISS

oxygen carrier activity (molecular function, GO:0005344)
- MB: enables, ISS

peroxidase activity (molecular function, GO:0004601)
- MB: enables, ISS

mitochondrial inner membrane (cellular component, GO:0005743)
- MT-CO2: located in, ISS

respiratory chain complex IV (cellular component, GO:0045277)
- MT-CO2: part of, ISS

sarcoplasm (cellular component, GO:0016528)
- MB: located in, ISS
